Organism: Drosophila melanogaster
Source: FlyBase gene groups

Members (31):
Aladin, CG18787, Elys, Gle1, Gp210, mbo, Mgtor, Ndc1, Nup107, Nup133, Nup153, Nup154, Nup160, Nup188, Nup205, Nup214, Nup35, Nup358, Nup37, Nup43, Nup44A, Nup50, Nup54, Nup58, Nup62,
Nup75, Nup93-1, Nup93-2, Nup98-96, Rae1, Sec13

Gene group: Nuclear pore complex (NPC)
Identifier: FBgg0000146
